# MP_ABNORMAL_GAMETOGENESIS

Organism: Mus musculus
Source: MSigDB 2026.2.Mm, Mammalian Phenotype Ontology

defective formation or differentiation of germ cells

Members (1060):
1700028K03Rik, 1700052I22Rik, 1700102P08Rik, 4930447C04Rik, 4930463O16Rik, 4930590J08Rik, Abca1, Abcg5, Abl2, Acox1, Acrbp, Actl7a, Actl7b, Actl9, Actrt1, Actrt3, Acvr2a, Adad1, Adad2, Adam7, Adamts2, Adamtsl2, Adcy10, Adcy3, Adgb,
Adgrg1, Adgrg2, Adipor2, Adra1b, Adrm1, Aff4, Agbl5, Agfg1, Ago4, Agpat1, Agpat3, Agps, Agtpbp1, Ahr, Ak7, Akap1, Akap3, Akap4, Akap9, Akt1, Alk, Alkbh1, Alkbh5, Alms1, Ambp,
Amph, Ankrd31, Ap1g1, Apaf1, Apob, Aqp8, Ar, Arhgdia, Arhgdib, Arid5b, Arl2bp, Arl4a, Arl6, Armc12, Armc2, Armc3, Arrdc5, Arsa, Asb1, Asb17, Ash1l, Aspm, Asz1, Atat1, Atf7ip2,
Atm, Atn1, Atp1a4, Atr, AU040320, Aurkb, Aurkc, Axdnd1, B4galt1, Bad, Bard1, Bax, Baz1a, Bbof1, Bbs1, Bbs2, Bbs4, Bbs5, Bbs7, Bcl2, Bcl2l1, Bcl2l2, Bcl6, Bcorl1, Bend2,
Best1, Bmi1, Bmp15, Bmp4, Bmp8a, Bmp8b, Boll, Bpifb1, Brca1, Brca2, Brd4, Brd7, Brdt, Brip1, Brme1, Brwd1, Bscl2, Bsg, Btbd18, Btrc, Bub1, Bub1b, Bud31, C1galt1, C2cd6,
Cabcoco1, Cabs1, Cabyr, Cadm1, Camk4, Capn2, Capn3, Capza3, Casp2, Catsper3, Catsper4, Catsperd, Cbfa2t2, Cbx3, Cby3, Ccdc136, Ccdc146, Ccdc152, Ccdc157, Ccdc159, Ccdc178, Ccdc181, Ccdc183, Ccdc188, Ccdc28a,
Ccdc34, Ccdc38, Ccdc42, Ccdc62, Ccdc63, Ccdc87, Ccer1, Ccin, Ccna1, Ccnb1ip1, Ccnb3, Ccnd2, Ccne2, Ccnyl1, Cct6b, Cd24a, Cd59b, Cd9, Cdc14a, Cdc20, Cdc23, Cdc25b, Cdk16, Cdk2, Cdk4,
Cdk5rap2, Cdkn2a, Cdkn2d, Celf1, Celf3, Cenpb, Cenpv, Cep128, Cep131, Cep250, Cep63, Cep70, Cep72, Cep78, Ces5a, Cetn1, Cfap119, Cfap157, Cfap206, Cfap43, Cfap44, Cfap47, Cfap52, Cfap53, Cfap54,
Cfap57, Cfap58, Cfap61, Cfap65, Cfap69, Cfap70, Cfap91, Cfap97d1, Cftr, Cga, Chd5, Chd9, Chtf18, Cib1, Cib4, Cibar1, Cip2a, Cirbp, Cit, CK137956, Cks2, Clcn2, Cldn11, Clip1, Clpp,
Clspn, Cmtm4, Cnbd2, Cnih4, Cnot7, Cntd1, Cntln, Cox7b2, Cpeb1, Cpeb3, Cpsf6, Cpt1a, Creb3l4, Crem, Cry1, Csf1, Csf1r, Csnk2a2, Cst3, Cst8, Cstf2t, Ct55, Ctcfl, Ctdnep1, Ctsl,
Cttn, Cul4a, Cxcr4, Cyct, Cylc1, Cyp11a1, Cyp17a1, Cyp19a1, Cyp26b1, D1Pas1, Dazap1, Dazl, Dcaf17, Dcaf8, Dcun1d1, Ddhd1, Ddias, Ddr2, Ddx25, Ddx4, Dhh, Dicer1, Dkkl1, Dlec1, Dmc1,
Dmrt1, Dmrtb1, Dmrtc2, Dnaaf3, Dnaaf6rt, Dnah10, Dnah17, Dnah2, Dnah3, Dnah8, Dnaja1, Dnali1, Dnd1, Dnhd1, Dnmt3a, Dnmt3c, Dnmt3l, Dpcd, Dpep3, Dpy19l2, Drc1, Drc7, Dynlt2a1, Dynlt2b, Dyrk1a,
Dzip1, E2f6, Eef2k, Efcab9, Egr1, Egr4, Ehd1, Ehd4, Eif2s3y, Eif4g3, Elapor1, Elavl2, Elmo1, Elovl2, Emc10, Enkd1, Eno4, Entpd5, Epb41l2, Ephb6, Eqtn, Esr1, Esr2, Etv5, Ewsr1,
Exo1, Exo5, Exosc10, Faap100, Faap20, Fabp9, Fads2, Fam170a, Fam209, Fam50b, Fanca, Fancb, Fancc, Fancd2, Fance, Fancf, Fancg, Fanci, Fancl, Fancm, Far1, Fasl, Fbxo24, Fbxo38, Fbxo43,
Fbxo47, Fbxo7, Fetub, Fhl5, Figla, Fkbp4, Fkbp6, Fmn2, Fmr1, Fndc3a, Fos, Foxa3, Foxc1, Foxi1, Foxj1, Foxn1, Foxo3, Foxp3, Fshb, Fshr, Fsip1, Fsip2, Fus, Fyn, Gal3st1,
Galnt3, Galntl5, Gamt, Garin1a, Garin1b, Garin2, Garin3, Garin4, Garin5a, Garin5b, Gatm, Gba2, Gdf9, Gem, Ggnbp1, Ggnbp2, Ggt1, Ghr, Gja1, Gja4, Gk2, Gkap1, Gm38999, Gm61311, Gmcl1,
Gmnc, Gnpat, Gnrh1, Gnrhr, Golga2, Golga3, Gopc, Gorasp2, Gpat2, Gpr3, Gpx4, Gpx5, Grid2, Gsk3a, Gt(ROSA)26Sor, Gtf2a1, Gtsf1, Guf1, Gykl1, H1f7, H2ax, H3f3b, H3f4, Hadh, Haspin,
Hbs1l, Hcn2, Helq, Henmt1, Herc2, Herc4, Hfm1, Hip1, Hipk4, Hmga1, Hmga2, Hmgb2, Hmmr, Hnf1a, Hoatz, Hook1, Hormad1, Hormad2, Hoxa10, Hoxa11, Hsd17b14, Hsd17b3, Hsd17b4, Hsf1, Hsf2,
Hsf2bp, Hsf5, Hsp90aa1, Hspa2, Hspa4, Hspa4l, Hspbp1, Hspd1, Ica1l, Ide, Ido1, Ift56, Iftap, Iho1, Ikbkg, Immp2l, Ing2, Inha, Inpp5b, Insl3, Insl6, Ip6k1, Iqcg, Iqch, Iqcn,
Iqub, Irgc, Irs2, Itpa, Izumo3, Jam3, Jund, Kash5, Katnal1, Katnal2, Katnb1, Kcng4, Kcnj6, Kcnu1, Kctd13, Kctd19, Kdm2b, Kdm3a, Kdm3b, Kdm4d, Kif18a, Kiss1r, Kit, Kitl, Kl,
Klhl10, Kmt2e, Knstrn, Kpna2, Kpna4, Kpna6, Krt19, Lama2, Lancl1, Larp7, Lcn8, Ldb1, Lepr, Lfng, Lgals3, Lgr4, Lhb, Lhcgr, Lhx3, Lhx8, Limk2, Lin28a, Lipe, Lmna, Lmtk2,
Lpin1, Lrat, Lrguk, Lrp8, Lrrc23, Lrrc46, Lrrc56, Lsm14b, Lztfl1, M1ap, Mad2l2, Mael, Majin, Man2a2, Map2, Map3k4, Map7, Mapk1, Marf1, Mast4, Mcm8, Mcm9, Mcmdc2, Mcph1, Mdc1,
Mei1, Mei4, Meig1, Meikin, Meiob, Meioc, Meiosin, Mertk, Mettl13, Mettl5, Mex3b, Mff, Mfsd14a, Mfsd6l, Mgat2, Mir202, Misfa, Misfadt, Mkks, Mkrn2, Mlh1, Mlh3, Mlx, Mmachc, Mnd1,
Mns1, Morc1, Morc2b, Morn2, Mos, Mov10l1, Mrnip, Mroh2b, Msh4, Msh5, mt-Tk, Mtmr14, Mtmr2, Mybl1, Mycbpap, Nanos2, Nanos3, Nat2, Nbn, Ncoa2, Ncoa5, Ndc1, Ndrg3, Ndufa13, Necab2,
Nectin2, Nedd4, Nek1, Nemp1, Neurl1a, Nf1, Nfe2l2, Nhlh2, Nkapl, Nkd1, Nlrp2, Nlrp4f, Nme5, Nobox, Nos2, Nos3, Npc1, Npepps, Nphp1, Nphp4, Npm2, Nppc, Npr2, Nr0b1, Nr1h2,
Nr2c2, Nr5a1, Nrip1, Nsun2, Nsun7, Nup210l, Nupr1, Nutm1, Nxf2, Nxph1, Oaz3, Oca2, Odad3, Odf1, Odf2, Odf4, Oprm1, Orai1, Osbp2, Otx1, Ovol1, P2rx1, Pabpc1l, Pabpn1l, Padi6,
Pafah1b1, Pafah1b2, Pank2, Papolb, Parp11, Pate4, Patl2, Patz1, Pax8, Pcna, Pcsk1, Pcsk4, Pcyt1b, Pdcl2, Pde3a, Pdgfa, Pds5b, Peg3, Pepd, Pfdn5, Pfn3, Pfn4, Pgm3, Phf13, Phyh,
Pias2, Pick1, Pik3cb, Pin1, Pip5k1a, Pithd1, Piwil1, Piwil2, Piwil4, Pkdrej, Pla2g3, Pld6, Plekha1, Plk4, Plp1, Pmfbp1, Pms2, Pnldc1, Poc1a, Poc1b, Pold3, Pole4, Polg, Poln, Pot1b,
Ppm1d, Ppp1cc, Ppp1r3b, Ppp2r1b, Ppp3cc, Ppp3r2, Pramel1, Pramel13, Prdm1, Prdm14, Prdm9, Prdx4, Prl3c1, Prlr, Prm1, Prm2, Prnd, Prnp, Prokr2, Prr19, Prss21, Prss50, Prss54, Prss55, Psap,
Psma8, Psmc3ip, Psme4, Ptch1, Ptger2, Ptgs2, Pth2, Ptp4a2, Pum1, Qki, Qrich2, Rabl2, Rad18, Rad21, Rad21l, Rad23b, Rad50, Rad51ap2, Rad51c, Ranbp1, Ranbp9, Rapgef6, Rara, Rbm44, Rbm46,
Rbm5, Rbmxl2, Rbp4, Rec114, Rec8, Redic1, Reep6, Rest, Ret, Rfwd3, Rfx2, Rhbdf2, Rhox13, Rimbp3, Rimklb, Rlim, Rln1, Rnase9, Rnf111, Rnf114, Rnf133, Rnf138, Rnf168, Rnf17, Rnf212,
Rnf216, Rnf8, Ror2, Ros1, Rpl10l, Rpl39l, Rsph1, Rsph6a, Rspo1, Rxfp1, Rxfp2, Rxrb, S100a11, Safb, Saysd1, Sbf1, Scai, Scaper, Scarb1, Scmh1, Scml2, Scn8a, Sec23ip, Selenop, Selenov,
Septin12, Septin4, Serpina5, Setx, Sgms1, Sgo2a, Sgpl1, Sh2b1, Shb, Shcbp1l, Shoc1, Siah1a, Sirt1, Six5, Slc12a2, Slc14a1, Slc19a2, Slc22a14, Slc25a28, Slc25a31, Slc26a4, Slc26a8, Slc35g3, Slc4a2, Slc9a8,
Slirp, Slx4, Slxl1, Smad1, Smad5, Smap2, Smarcad1, Smc1b, Smpd1, Smpd3, Sms, Snrpe, Sohlh1, Sohlh2, Sox2, Sox3, Sox30, Sox8, Spaca1, Spag11a, Spag16, Spag17, Spag4, Spag6l, Spag9,
Spast, Spata16, Spata2, Spata20, Spata22, Spata3, Spata33, Spata46, Spata6, Spatc1l, Spdya, Spef2, Spem1, Spem2, Spesp1, Spidr, Spin1, Spink2, Spmap2, Spmip7, Spo11, Spocd1, Sppl2c, Ssh2, Ssmem1,
Stag3, Star, Stk33, Stk35, Stra8, Strbp, Stx2, Styx, Styxl1, Sub1, Sun1, Sun3, Sun5, Supv3l1, Swsap1, Syce1, Syce2, Syce3, Sycp1, Sycp2, Sycp2l, Sycp3, Sypl1, Taf4b, Taf7l,
Tafazzin, Taldo1, Tarbp2, Tas1r1, Tasp1, Tbc1d20, Tbc1d21, Tbpl1, Tbpl2, Tcfl5, Tcte1, Tdrd1, Tdrd12, Tdrd5, Tdrd6, Tdrd7, Tdrd9, Tdrkh, Tdrp, Tekt2, Tekt3, Tekt4, Tent5a, Tent5b, Tent5c,
Tent5d, Terb1, Terb2, Terc, Teshl, Tesmin, Tet1, Tex11, Tex12, Tex14, Tex15, Tex19.1, Tex38, Tex44, Tex46, Tex50, Tex51, Tgfb2, Tgfbr3l, Thumpd1, Tial1, Tk1, Tm9sf5, Tmc7, Tmco1,
Tmem138, Tmem203, Tmem217, Tmem225, Tmem232, Tmem249, Tmf1, Tmprss12, Tnf, Tnp1, Tnp2, Top3b, Top6bl, Topaz1, Tpgs1, Tppp2, Tpst2, Tpte, Trim37, Trim41, Trip13, Trp53, Trp73, Trpv6, Tsc22d3,
Tsga10, Tsga8, Tsks, Tslrn1, Tsn, Tspyl5, Tssk3, Tssk4, Tssk6, Ttc21a, Ttc29, Ttc6, Ttll1, Ttll5, Ttll9, Tubb4b, Tulp2, Tusc2, Txnrd3, Tysnd1, Ubb, Ube2b, Ube2j1, Ube2j2, Ube2s,
Ube2w, Ube3a, Ubr2, Uchl1, Upk1a, Usp1, Usp2, Usp26, Usp42, Utp14b, Vav1, Vdac3, Vdr, Vhl, Vps13a, Vps13b, Vps54, Vrk1, Vsx2, Wdr11, Wdr48, Wdr62, Wfdc15a, Wfs1, Wipf3,
Wnt4, Wnt5a, Wt1, Xist, Xkr8, Xpa, Xpo4, Ybx2, Ybx3, Ythdc2, Ythdf2, Zar1, Zar1l, Zbtb16, Zc3hc1, Zcchc8, Zcwpw1, Zdhhc19, Zeb1, Zfp105, Zfp296, Zfp42, Zfp541, Zfp628, Zfx,
Zfy2, Zglp1, Zmym3, Znrf4, Zp1, Zp2, Zp3, Zpbp, Zpbp2, Zswim7

Exact source: MP:0001929
